nucleotide biosynthetic process
Homo sapiens, Harmonizome dataset GO Biological Process Annotations 2015

The chemical reactions and pathways resulting in the formation of nucleotides, any nucleoside that is esterified with (ortho)phosphate or an oligophosphate at any hydroxyl group on the glycose moiety; may be mono-, di- or triphosphate; this definition includes cyclic-nucleotides (nucleoside cyclic phosphates). (Gene Ontology, GO_0009165)

Link: http://amigo.geneontology.org/amigo/term/GO:0009165
Set type: biological process

Genes (193):
ACACA, ACACB, ACOT7, ADA, ADCY1, ADCY10, ADCY2, ADCY3, ADCY4, ADCY5, ADCY6, ADCY7, ADCY8, ADCY9, ADK, ADM, ADORA2A, ADSL, ADSS1, ADSS2, AFMID, AK1, AK2, AK3, AK5,
AK7, AK8, AK9, ALDOA, AMPD1, AMPD2, AMPD3, APRT, AQP1, ASPDH, ATIC, ATP5F1A, ATP5F1B, ATP5F1C, ATP5F1D, ATP5F1E, ATP5MC1, ATP5MC2, ATP5MC3, ATP5ME, ATP5MF, ATP5MG, ATP5MGL, ATP5PB, ATP5PD,
ATP5PF, ATP5PO, ATP6V0A1, ATP6V0A2, ATP6V0A4, CAD, CALCRL, CGAS, CHCHD10, CMPK1, CMPK2, COASY, CTPS1, CTPS2, DCAKD, DCK, DCTD, DGUOK, DHFR, DHFR2, DHODH, DMAC2L, DPYD, DTYMK, DUT,
FLAD1, GARS1, GART, GFPT1, GFPT2, GFUS, GMDS, GMPPA, GMPPB, GMPS, GNPNAT1, GUCA2B, GUCY1A1, GUCY1A2, GUCY1B1, GUCY2C, GUCY2D, GUCY2F, GUK1, HAAO, HPRT1, HTR2B, HTR2C, IMPDH1, IMPDH2,
KARS1, KMO, KYNU, LDHC, ME1, MPI, MT-ATP6, MT-ATP8, MTHFD1, MTHFD2L, NADK, NADK2, NADSYN1, NAMPT, NAPRT, NDUFA10, NIPSNAP2, NME1, NME3, NME4, NME5, NME6, NME7, NME8, NME9,
NMNAT1, NMNAT2, NMNAT3, NMRK1, NMRK2, NPPA, NPPB, NPPC, NPR1, NPR2, PAICS, PANK1, PANK2, PANK3, PANK4, PAPSS1, PAPSS2, PFAS, PGM3, PKLR, PMM1, PMM2, PNP, PPAT, PPCDC,
PPCS, PRKAG2, PRPS1, PRPS1L1, PRPS2, PRPSAP1, PRPSAP2, PRTFDC1, QPRT, RAMP2, RFK, RP2, RRM1, RRM2, RRM2B, SLC25A13, SLC26A1, SLC26A2, SLC35B2, SLC35B3, SLC35D1, STOML2, SURF1, TAAR1, TBPL1,
TCIRG1, TGFB1, TK1, TK2, TYMS, UAP1, UCK1, UCK2, UCKL1, UCN2, UGDH, UGP2, UMPS, UPP1, UPP2, UPRT, UXS1, VPS9D1
